positive regulation of transcription from RNA polymerase II promoter by glucose
Gallus gallus, Gene Ontology annotations

Any process involving glucose that activates or increases the rate of transcription from an RNA polymerase II promoter.

Identifier: GO:0000432
Synonyms: up regulation of transcription from RNA polymerase II promoter by glucose; up-regulation of transcription from RNA polymerase II promoter by glucose; upregulation of transcription from RNA polymerase II promoter by glucose
Parent terms: is a regulation of transcription from RNA polymerase II promoter by glucose; is a carbon catabolite activation of transcription from RNA polymerase II promoter; is a positive regulation of transcription by glucose
Aspect: biological process
Evidence codes: IEA electronic annotation

Genes annotated directly (3):
- KAT2B (lysine acetyltransferase 2B): involved in, IEA
- MLXIPL (MLX interacting protein like): involved in, IEA
- OGT (O-linked N-acetylglucosamine (GlcNAc) transferase): involved in, IEA
